GO term: glycerol catabolic process
Species: Macaca mulatta
Database: Gene Ontology annotations
Description: The chemical reactions and pathways resulting in the breakdown of glycerol, 1,2,3-propanetriol, a sweet, hygroscopic, viscous liquid, widely distributed in nature as a constituent of many lipids.
Identifier: GO:0019563
Synonyms: glycerol breakdown; glycerol catabolism; glycerol degradation
Parent terms: is a glycerol metabolic process; is a alditol catabolic process
Aspect: biological process
Evidence codes: IBA biological aspect of ancestor; IEA electronic annotation

Genes annotated directly (1):
- TKFC (triokinase and FMN cyclase): involved in, IBA

Genes annotated directly: involved in, IEA (4):
GK GK2 GK5 LOC705001
